Gene set: MP:0000272 abnormal aorta morphology
Species: Mus musculus
Database: Enrichr library MGI Mammalian Phenotype 2017
Set type: genes associated with a phenotype

Genes (30):
Acta2, Acvrl1, Atp7a, Bmp5, Braf, Col5a1, Edn1, Efemp2, Enpp1, Fbln5, Fbn1, Fgf15, Foxe3, Hectd1, Klf15, Klf3, Lpin1, Ltbp4, Mib1, Nox1, Pitx2, Poldip2, Rgs5, Ripply3, S1pr1,
Smad6, Tab1, Tgfb2, Timp3, Tmem100
